Organism: Homo sapiens
Source: ChEA3, GTEx co-expression library
Content: the 300 genes whose expression follows the factor's most closely across GTEx samples

Co-expressed genes (300):
SLC26A4 TG PAX8 TSHR HIRA LCN12 IYD WDR72 KLHL14 LINC01571 COL23A1 CRYGN SLC26A7 EPOR SLC5A8 FOXE1 RGL3 ZNF804B PBX4 SLC25A29 NKX2-1-AS1 LIPG INPP5J NKX2-1 GOLGA8M
SUCNR1 TPMT C16orf89 PRTG LPCAT2 RMST ZNF486 SALL4 CPQ MIR3907 GRK1 PLVAP LINC01508 SLC12A8 DIO1 MHENCR TPO PKHD1L1 LNCNEF LINC00896 LINC02036 KCNJ16 PDE8B ZNF114 SFTA3
PABPC1L MROH1 PLA2G6 CLN5 LRRC75B ZBED2 HOOK3 DNAAF4 SDC2 SNX1 MBD6 LRP5L IVD SLC4A5 MT1F TRIB1 CTSB GOLGA8B VEGFA RAB11B MSANTD2 TMED4 NEK8 NPNT FLT4
SLC16A11 ST3GAL1 PLEKHH1 SORD AKT2 AFAP1L2 PCED1A LINC01444 SALL1 KATNIP BMP8A ENTREP1 LINC01886 SEMA3D LRP2 DUOX2 APTR KCNJ15 SHISA2 PRKX PARP8 ITSN2 TCERG1L YY1 DIO2
IL15 TFF3 FGFRL1 LINC01806 PLA2R1 PPIL2 MPPED2 HEMK1 CRABP1 TMT1A CSGALNACT1 RCBTB1 DEFB131A FSCN2 RTN4RL2 GHDC TMEM147-AS1 NUDT16L2P IFT25 MARVELD2 SNX5 TLE6 PAPOLG PLEKHG4B FNDC1
SCARF1 RECQL5 MMP15 SMCO4 TMEM243 CPVL LINC01569 UBXN11 GOLGA8Q PHYKPL AMELY PATZ1 HSD17B4 SLC25A45 WDR86 ZFAND2B U2AF1L4 BCL2L11 FREM2 TMEM234 PDIA3 GFRA2 APLP2 TSTD1 AFF1
ATP13A4 RASSF4 ENOSF1 APMAP TAPBPL GGT2P GLCCI1 ZNF182 LINC01789 MUC15 ZNF737 TXNL1 GSAP POLI IFT140 LPGAT1 SNTB1 ADM2 ITFG2 RAG1 MESD LINC00336 TBL1Y SNX22 CALR
ZNF862 SLC17A5 RHPN1 PARM1 POLM ARHGAP8 KCNC3 CDC50B HSP90B1 GAL3ST3 DAPK2 ID4 OR11L1 FAHD2A ENPP1 GLIS3 POR MTARC2 ASAH1 ZNF396 RAB17 ZNF254 GMEB2 PBX2 KATNAL2
CDK10 ZMAT1 TMEM50B ZNF75D PGAP3 SPRING1 SCPEP1 RAG2 CLK2 SPG7 SLC4A11 PSMA3-AS1 SLC43A3 PPP1R13B SCUBE3 PEF1 RRBP1 TCERG1L-AS1 AKAP17A IPCEF1 KDR MTCH1 PLPP3 BCAM TMEM267
ZNF90 ECHDC2 ACAD8 EXOC6 PAN2 ZNF837 GGT3P RNF144B MBIP PHF20L1 AGRN FURIN TDRP LY6S-AS1 TXNDC11 DMRT3 PHF11 KDM4B TRMO UST ZNF76 ABHD11 SORD2P TBL1XR1 HEBP1
CHKB GMPR2 CCDC57 LIPI SYK SDF2L1 NEAT1 CREB3L2 SFXN2 GGA2 SLC25A42 SSC4D CAAP1 LINC01834 OCEL1 PSD4 FRAS1 GOLGA2P5 PIGO CAT RBM23 RPL32P3 PRPSAP1 OGFOD3 SLCO2A1
C10orf95-AS1 TMEM123 WDR5B LINC01948 NUPR1 RALGAPA2 SACM1L RBM19 LINC00847 NHLRC3 DNAJC22 MINDY1 TMEM205 LINC01586 KDM1B TMEM80 KRT7-AS PDIA4 RAP1GAP SELENOF LUC7L RBM47 PAX8-AS1 RCBTB2 PHKA2

Transcription factor: HHEX (hematopoietically expressed homeobox)
